# blood vessel endothelial cell migration

Organism: Rattus norvegicus
Source: Gene Ontology annotations
Aspect: biological process
Evidence codes: IEA electronic annotation; IMP mutant phenotype; ISO sequence orthology; ISS sequence or structural similarity

The orderly movement of an endothelial cell into the extracellular matrix in order to form new blood vessels during angiogenesis.

Genes annotated directly (5):
- Emp2 (epithelial membrane protein 2): involved in, ISS; ISO
- Ptk2b (protein tyrosine kinase 2 beta): involved in, IMP PMID:11739395
- Sox18 (SRY-box transcription factor 18): involved in, IEA; ISO
- Myh9 (myosin, heavy chain 9): involved in, ISS; ISO
- Cdh5 (cadherin 5): involved in, IEA; ISO

Genes annotated directly: acts upstream of or within, ISO (5):
Amot, Apoa1, Gpx1, Scarb1, Vhl

Further genes annotated to more specific terms (25):
- Adtrp (androgen-dependent TFPI-regulating protein)
- Akt1 (AKT serine/threonine kinase 1)
- Clec14a (C-type lectin domain containing 14A)
- Cripto (cripto, EGF-CFC family member)
- Ctnnd1 (catenin delta 1)
- Efnb2 (ephrin B2)
- Egr3 (early growth response 3)
- Ehd4 (EH-domain containing 4)
- Ephb4 (EPH receptor B4)
- Fgf2 (fibroblast growth factor 2)
- Gpld1 (glycosylphosphatidylinositol specific phospholipase D1)
- Grem1 (gremlin 1, DAN family BMP antagonist)
- Itgb1 (integrin subunit beta 1)
- Lemd3 (LEM domain containing 3)
- Mia3 (MIA SH3 domain ER export factor 3)
- Micall1 (MICAL-like 1)
- Mmrn2 (multimerin 2)
- Nr4a1 (nuclear receptor subfamily 4, group A, member 1)
- Nrp1 (neuropilin 1)
- Pacsin2 (protein kinase C and casein kinase substrate in neurons 2)
- Pik3r3 (phosphoinositide-3-kinase regulatory subunit 3)
- Robo1 (roundabout guidance receptor 1)
- Slit2 (slit guidance ligand 2)
- Srf (serum response factor)
- Vegfa (vascular endothelial growth factor A)

Identifier: GO:0043534
Parent terms: is a endothelial cell migration
Child terms with annotated genes: cell migration involved in sprouting angiogenesis (25); blood vessel endothelial cell migration involved in intussusceptive angiogenesis (1)
